transport vesicle
Danio rerio, Gene Ontology annotations

Any of the vesicles of the constitutive secretory pathway, which carry cargo from the endoplasmic reticulum to the Golgi, between Golgi cisternae, from the Golgi to the ER (retrograde transport) or to destinations within or outside the cell.

Identifier: GO:0030133
Synonyms: constitutive secretory pathway transport vesicle
Parent terms: is a cytoplasmic vesicle; part of endomembrane system
Child terms with annotated genes: trans-Golgi network transport vesicle (14); transport vesicle membrane (107); exocytic vesicle (92)
Aspect: cellular component
Evidence codes: IBA biological aspect of ancestor; IEA electronic annotation

Genes annotated directly: located in, IEA (7):
- chga (chromogranin A)
- exoc3l1 (exocyst complex component 3 like 1)
- myripb (myosin VIIA and Rab interacting protein b)
- nts (neurotensin)
- oxt (oxytocin)
- spx (spexin hormone)
- syn2b (synapsin IIb)

Genes annotated directly: is active in, IBA (5):
- ap1ar (adaptor related protein complex 1 associated regulatory protein)
- bloc1s6 (biogenesis of lysosomal organelles complex 1 subunit 6)
- cnsta (consortin, connexin sorting protein a)
- rab11a (RAB11a, member RAS oncogene family)
- tmem187 (transmembrane protein 187)

Further genes annotated to more specific terms (147):
syngr2b, zgc:63587, snapin, cltcl1, slc18a3b, tmed7, rab44, sypb, syt6a, syt10, kif1b, sypl2a, picalmb, vti1a, sytl5, scamp5a, sec24d, sec31b, bin1a, tmem163a, atp6v0ca, rab3da, rab3c, kif1aa, atp6ap2,
ap1m1, cdc50aa, sypa, cops5, cdc50ab, slc6a17, sytl1, dtnbp1a, lamp5, syt5b, rab3db, ngfa, syt2a, ptprn2, clcn3, unc13d, scamp5b, sypl2b, vma21, ntf3, syn3, sytl2a, spred2a, itpr2, syt5a,
cltb, si:ch211-266g18.6, sec22bb, borcs5, sec22ba, scap, sorl1, itpr1a, syt2b, aftpha, bin1b, sytl2b, slc30a8, si:ch1073-513e17.1, syt13, syt7b, dclk2a, syn2a, syt3, ap2m1a, scg3, slc18a3a, synpra, ngfb, sv2bb,
pam, mctp2a, cops4, sec24b, slc18b1, sec24c, cltcb, ptprnb, slc17a8, dnm1l, syt9a, sec23a, stx1a, syngr1b, syt1a, sec23b, syt6b, rab13, syt7a, emc3, sec16a, slc30a2, phaf1, rab3b, itpr3,
septin5b, slc17a7b, sypl1, spg21, slc30a5, rph3aa, otofb, syt17, pef1, syn1, sytl3, slc17a6a, otofa, atp6v1g1, ptprna, ptprda, kif1ab, syt8, cdk16, ap2m1b, sec24a, itpr1b, sec31a, si:dkey-9k7.3, mctp1a,
synprb, sv2ca, rogdi, tmem163b, spred2b, syt11a, ap1g2, vamp7, syt11b, klhl12, ece2b, rph3ab, svopa, slc18a2, ap1s3a, atp6v0a1b, ntf4, sv2a, slc17a6b, cltca, sntb2, slc17a5
